SW13
Homo sapiens, Harmonizome dataset Sanger Dependency Map Cancer Cell Line Proteomics

Link: https://cellmodelpassports.sanger.ac.uk/passports/SIDM00814
Set type: cell line
Association: gene-cell line associations by differential expression of genes across cell lines
Measurement: protein expression by mass spectrometry

Higher abundance (98):
HEATR1, HNRNPA1, NOC3L, PRR3, BMS1, RALY, RBM28, PAK1IP1, NOLC1, NUP35, EXOSC1, MAK16, NOL11, WDR3, BOP1, NOL6, WDR12, HNRNPA2B1, DNTTIP2, DCAF13, NEDE, MBD1, PINX1, ZNF280C, UTP15,
NUP98, PDCD11, PPHLN1, NOC2L, NONO, TOP1, MESTP1, RRP1B, RBMX, NOP10, RRP1, NPM1, NIP7, RRP9, NGDN, AATF, TRA2B, SFPQ, DDX41, NHP2, MOGS, FYTTD1, PNO1, CELF2, AAAS,
RSL1D1, NOC4L, TBL3, SRSF7, MPHOSPH10, SMARCA1, UTP3, EXOSC5, ILF3, RRP7A, FTSJ3, UTP14A, PTBP1, EFTUD2, IMP4, RRP15, MATR3, EXOSC6, HNRNPU, RBM12B, NAT10, ELAVL1, KHDRBS1, ILF2, THOC6,
NOP56, FBL, CEBPZ, KRR1, WDR36, NOL10, SRSF9, EMG1, SEH1L, C1D, WDR43, DKC1, ERH, EXOSC2, HNRNPL, HNRNPM, IMP3, UTP18, KRI1, RCL1, HNRNPR, NOP58, GAR1

Lower abundance (99):
- AAK1 (AP2 associated kinase 1)
- ACAA1 (acetyl-CoA acyltransferase 1)
- ACTA2 (actin alpha 2, smooth muscle)
- ACTBL2 (actin beta like 2)
- ACTL6B (actin like 6B)
- AIF1L (allograft inflammatory factor 1 like)
- BAIAP2L1 (BAR/IMD domain containing adaptor protein 2 like 1)
- BRD2 (bromodomain containing 2)
- BTAF1 (B-TFIID TATA-box binding protein associated factor 1)
- CAPZA1 (capping actin protein of muscle Z-line subunit alpha 1)
- CAPZB (capping actin protein of muscle Z-line subunit beta)
- CCAR1 (cell division cycle and apoptosis regulator 1)
- CCDC93 (CCC complex scaffolding subunit CCDC93)
- CDC42EP4 (CDC42 effector protein 4)
- CDS2 (CDP-diacylglycerol synthase 2)
- CLINT1 (clathrin interactor 1)
- CPSF6 (cleavage and polyadenylation specific factor 6)
- CTPS2 (CTP synthase 2)
- DBNL (drebrin like)
- DDX46 (DEAD-box helicase 46)
- DNM3 (dynamin 3)
- DNPEP (aspartyl aminopeptidase)
- DONSON (DNA replication fork stabilization factor DONSON)
- DPF2 (double PHD fingers 2)
- DRG2 (developmentally regulated GTP binding protein 2)
- DUS3L (dihydrouridine synthase 3 like)
- DYNLL1P7 (dynein light chain LC8-type 1 pseudogene 7)
- DYNLRB1 (dynein light chain roadblock-type 1)
- ELOA (elongin A)
- GCDH (glutaryl-CoA dehydrogenase)
- GMIP (GEM interacting protein)
- GMPPB (GDP-mannose pyrophosphorylase B)
- GORASP2 (golgi reassembly stacking protein 2)
- GSTM3 (glutathione S-transferase mu 3)
- HDGF (heparin binding growth factor)
- HELZ (helicase with zinc finger)
- IFT88 (intraflagellar transport 88)
- INTS1 (integrator complex subunit 1)
- INTS12 (integrator complex subunit 12)
- ITGB5 (integrin subunit beta 5)
- KNTC1 (kinetochore associated 1)
- KPNA1 (karyopherin subunit alpha 1)
- LRP10 (LDL receptor related protein 10)
- MAZ (MYC associated zinc finger protein)
- MED19 (mediator complex subunit 19)
- MED24 (mediator complex subunit 24)
- MILR1 (mast cell immunoglobulin like receptor 1)
- MPI (mannose phosphate isomerase)
- MRPS6 (mitochondrial ribosomal protein S6)
- NAA10 (N-alpha-acetyltransferase 10, NatA catalytic subunit)
- NAE1 (NEDD8 activating enzyme E1 subunit 1)
- NUDT9 (nudix hydrolase 9)
- OAS2 (2'-5'-oligoadenylate synthetase 2)
- OSGEP (O-sialoglycoprotein endopeptidase)
- PAPSS1 (3'-phosphoadenosine 5'-phosphosulfate synthase 1)
- PDE12 (phosphodiesterase 12)
- PDXDC1 (pyridoxal dependent decarboxylase domain containing 1)
- PFKFB3 (6-phosphofructo-2-kinase/fructose-2,6-biphosphatase 3)
- PKP4 (plakophilin 4)
- PLCH1 (phospholipase C eta 1)
- PSMA6 (proteasome 20S subunit alpha 6)
- PSMB1 (proteasome 20S subunit beta 1)
- PSMB2 (proteasome 20S subunit beta 2)
- PTRHD1 (peptidyl-tRNA hydrolase domain containing 1)
- PUF60 (poly(U) binding splicing factor 60)
- RABGAP1 (RAB GTPase activating protein 1)
- RAP2B (RAP2B, member of RAS oncogene family)
- RBM12 (RNA binding motif protein 12)
- SAP30BP (SAP30 binding protein)
- SART3 (spliceosome associated factor 3, U4/U6 recycling protein)
- SCARA5 (scavenger receptor class A member 5)
- SCP2 (sterol carrier protein 2)
- SDCBP (syndecan binding protein)
- SEC16A (SEC16 homolog A, endoplasmic reticulum export factor)
- SIRT1 (sirtuin 1)
- SKIC3 (SKI3 subunit of superkiller complex)
- SLC7A3 (solute carrier family 7 member 3)
- SMARCC2 (SWI/SNF related BAF chromatin remodeling complex subunit C2)
- SNCB (synuclein beta)
- SNX27 (sorting nexin 27)
- SPATA20 (spermatogenesis associated 20)
- SRA1 (steroid receptor RNA activator 1)
- TEX2 (testis expressed 2)
- TM9SF1 (transmembrane 9 superfamily member 1)
- TMOD3 (tropomodulin 3)
- TOMM70 (translocase of outer mitochondrial membrane 70)
- TPM3 (tropomyosin 3)
- TRAPPC5 (trafficking protein particle complex subunit 5)
- TSSC4 (tumor suppressing subtransferable candidate 4)
- TUBB4A (tubulin beta 4A class IVa)
- UBE2H (ubiquitin conjugating enzyme E2 H)
- UBE2Z (ubiquitin conjugating enzyme E2 Z)
- USP48 (ubiquitin specific peptidase 48)
- VPS4B (vacuolar protein sorting 4 homolog B)
- VPS52 (VPS52 subunit of GARP complex)
- ZC3H4 (zinc finger CCCH-type containing 4)
- ZDHHC20 (zDHHC palmitoyltransferase 20)
- ZFP36L1 (ZFP36 like 1 zinc finger CCCH-type)
- ZNF609 (zinc finger protein 609)
